complement receptor activity
Bos taurus, Gene Ontology annotations

Combining with any component or product of the complement cascade and transmitting the signal from one side of the membrane to the other to initiate a change in cell activity.

Identifier: GO:0004875
Parent terms: is a transmembrane signaling receptor activity; is a immune receptor activity
Child terms with annotated genes: complement component C3a receptor activity (1)
Aspect: molecular function
Evidence codes: IBA biological aspect of ancestor; IEA electronic annotation

Genes annotated directly (5):
- C3AR1 (complement C3a receptor 1): enables, IEA
- C5AR1 (complement C5a receptor 1): enables, IEA
- C5AR2 (complement C5a receptor 2): enables, IEA
- CMKLR1 (chemerin chemokine-like receptor 1): enables, IBA
- GPR33 (G protein-coupled receptor 33): enables, IBA
